cellular response to sterol
Gallus gallus, Gene Ontology annotations

Any process that results in a change in state or activity of a cell (in terms of movement, secretion, enzyme production, gene expression, etc.) as a result of a sterol stimulus.

Identifier: GO:0036315
Parent terms: is a response to sterol; is a cellular response to lipid; is a cellular response to oxygen-containing compound
Child terms with annotated genes: SREBP-SCAP complex retention in endoplasmic reticulum (2); cellular response to cholesterol (7)
Aspect: biological process
Evidence codes: IEA electronic annotation

Genes annotated directly (1):
- INSIG1 (insulin induced gene 1): involved in, IEA

Further genes annotated to more specific terms (8):
LRP6, GPR155, PTCH1, NFE2L1, INSIG2, OSBPL7, SMO, GPLD1
